Organism: Homo sapiens
Source: Enrichr library Rare Diseases GeneRIF ARCHS4 Predictions
Set type: genes associated with a disease
Resource: https://www.ncbi.nlm.nih.gov/gene/about-generif

Genes (200):
ABCE1, PNO1, GRPEL2, KPTN, MRM1, ARHGAP21, GAPDHP38, FZD3, ARMCX3, IL17RD, ZHX1-C8orf76, ATP13A3, CDON, SLC67A2, TADA1, HNRNPA2B1, CLYBL, SLC39A10, DGKG, PPP2R5E, MPDZ, LGALS3, ETV3, DLGAP5, IRF4,
VTI1A, GAPDHP21, UBTD2, SCRN1, GAPDHP2, SALL1, CDH2, TNFSF9, CNTNAP2, TNF, GPR151, JAM3, XRCC5, FAABTP, YWHAG, PTBP2, GAPDHP69, CTNNB1, NONO, SEPTIN11, DICER1, GADL1, CCL22, FAM151B, PLEKHA8,
SPAG9, NUP58, ITGB8, RP11-347H15.2, PTPRG, GRPEL2P2, POLR2C, PSIP1, OTUD6B, GAPDHP61, HMGCR, PREX2, GAPDHP42, TNPO1, HNRNPA0, CEP170, TAS2R63P, GJA4, POU3F3, CHD7, ARHGAP31, MAPK6, PFN2, SKIDA1, TMEM161BP1,
NRP2, CSRP2, FBXO30, CTTNBP2NL, NSMCE2, YARS2, CSF3, GAPDHP36, EXOC5, AC007016.3, CBX5, APC, MYH10, TMED10P1, LARP4, IL1B, ZNF367, ZC3H12C, ASAP2, ANKRD33B, GAPDHP73, METTL8, IL1A, CSDE1, ANKRD50,
ENAH, POFUT3, TCP1, CNN3, ACOD1, CD80, UBE2K, SLC4A7, PHLDA1, ZIC5, ZNF491, LRP12, PTN, GAPDHP52, GAPDHP40, GTF3C4, GAPDHP62, TRIB2, GAPDHP28, BZW1, TCF4, STARD4, RP4-559A3.7, GAPDHP59, RAI14,
UBXN7, CKAP5, SRGAP2B, ELAVL1, FLT1, EIF4G2, CAMSAP2, DUSP5, SRFBP1, GAPDHP67, RP11-293I14.2, BCAT1, TMED10P2, C8orf76, QSER1, RFX3, MAP2, CD274, KIF1B, GAPDHP39, SLC35E4, QKI, GLI3, YES1, DLL4,
DNAJA1, PANK3, STX6, ZNF121, GAPDHP44, APBB2, PANX1, GAPDHP71, PLEKHG1, RANBP6, PALM2AKAP2, FOXF1, TMED10, EIF2S2, AP1G1, SACS, ADAT2, GAPDHP64, ZNF423, CD40, RP11-378G13.2, GAPDHP63, YWHAE, AGPAT5, PEX12,
SEPTIN2, AKAP11, KIF5B, ARPP19, CSNK2A1, TAS2R19, ADGRL2, GAPDHP75, RGL1, ERAL1, VANGL2, TRAF1, MYO1E, SPRED1, ZNF71, AZIN1, USP22, ARL5B, BPTF, HMGCS1, MSC, RAP2A, FEM1B, TMPO, GAPDHP15

Gene list: Chromosome 13q deletion
